mitotic checkpoint complex
Bos taurus, Gene Ontology annotations

A multiprotein complex that functions as a mitotic checkpoint inhibitor of the anaphase-promoting complex/cyclosome (APC/C). In budding yeast this complex consists of Mad2p, Mad3p, Bub3p and Cdc20p, and in mammalian cells it consists of MAD2, BUBR1, BUB3, and CDC20.

Identifier: GO:0033597
Synonyms: MCC
Parent terms: is a nuclear protein-containing complex
Aspect: cellular component
Evidence codes: IBA biological aspect of ancestor; IEA electronic annotation

Genes annotated directly (3):
- BUB1B (BUB1 mitotic checkpoint serine/threonine kinase B): part of, IEA
- BUB3 (BUB3 mitotic checkpoint protein): part of, IBA
- CDC20 (cell division cycle 20): part of, IEA
